microRNA set: Fads1
Species: Mus musculus
Database: miEAA, NPInter mature

microRNAs (9):
mmu-miR-338-3p, mmu-miR-875-3p, mmu-miR-140-3p, mmu-miR-30e-3p, mmu-miR-450b-3p, mmu-miR-532-3p, mmu-miR-3099-3p, mmu-miR-3470a, mmu-miR-207
